protein localization to spindle microtubule
Sus scrofa, Gene Ontology annotations

A process in which a protein is transported to, or maintained in, a location within a spindle microtubule.

Identifier: GO:1902889
Synonyms: protein localisation in spindle microtubule; protein localisation to spindle microtubule; protein localization in spindle microtubule
Parent terms: is a protein localization to microtubule
Aspect: biological process
Evidence codes: IEA electronic annotation

Genes annotated directly (1):
- LOC102165761 (heterogeneous nuclear ribonucleoprotein U): involved in, IEA
